Organism: Bos taurus
Source: Gene Ontology annotations
Aspect: cellular component
Evidence codes: IEA electronic annotation

Genes annotated directly (1):
- PRTN3 (proteinase 3): located in, IEA

GO term: azurophil granule lumen
The volume enclosed by the membrane of an azurophil granule, a primary lysosomal granule found in neutrophil granulocytes that contains a wide range of hydrolytic enzymes and is released into the extracellular fluid.
Identifier: GO:0035578
Synonyms: primary granule lumen
Parent terms: is a vacuolar lumen; is a secretory granule lumen; part of azurophil granule
